dendrite membrane
Danio rerio, Gene Ontology annotations

The portion of the plasma membrane surrounding a dendrite.

Identifier: GO:0032590
Parent terms: is a neuron projection membrane; part of dendrite
Child terms with annotated genes: dendritic spine membrane (7)
Aspect: cellular component
Evidence codes: IBA biological aspect of ancestor; ISS sequence or structural similarity

Genes annotated directly (1):
- lamp5 (lysosome associated membrane protein 5): located in, ISS

Genes annotated directly: is active in, IBA (9):
- gabra1 (gamma-aminobutyric acid type A receptor subunit alpha1)
- gabra2a (gamma-aminobutyric acid type A receptor subunit alpha2a)
- gabra5 (gamma-aminobutyric acid type A receptor subunit alpha5)
- gabra6a (gamma-aminobutyric acid type A receptor subunit alpha6a)
- gabra6b (gamma-aminobutyric acid type A receptor subunit alpha6b)
- gabrg1 (gamma-aminobutyric acid type A receptor subunit gamma1)
- kcnc1b (potassium voltage-gated channel subfamily C member 1b)
- kcnc3b (potassium voltage-gated channel subfamily C member 3b)
- si:ch73-334d15.4 (si:ch73-334d15.4)

Further genes annotated to more specific terms (7):
shisa9b, dagla, shisa7a, shisa9a, atp6ap2, gper1, shisa7b
